# autosomal recessive limb-girdle muscular dystrophy type 2B

Organism: Xenopus laevis
Source: Alliance of Genome Resources disease annotations
Evidence codes: IEA electronic annotation

An autosomal recessive limb-girdle muscular dystrophy that has material basis in homozygous or compound heterozygous mutation in the gene encoding the skeletal muscle protein dysferlin (DYSF) on chromosome 2p13.

Associated genes (2):
- vdr.L (vitamin D receptor L homeolog): marker via orthology, IEA based on VDR (Hsa)
- vdr.S (vitamin D receptor S homeolog): marker via orthology, IEA based on VDR (Hsa)

Identifier: DOID:0110276
Synonyms: LGMD2B; LGMD3; limb-girdle muscular dystrophy due to dysferlin deficiency; LIMB-GIRDLE MUSCULAR DYSTROPHY, TYPE 2B; Muscular dystrophy, limb-girdle, type 3
Parent terms: is a autosomal recessive limb-girdle muscular dystrophy
